Organism: Homo sapiens
Source: miEAA, miRPathDB GO Biological process mature

microRNAs (12):
hsa-miR-1-3p hsa-miR-1204 hsa-miR-133a-3p hsa-miR-133b hsa-miR-146a-5p hsa-miR-155-5p hsa-miR-29b-3p hsa-miR-30a-5p hsa-miR-30c-5p hsa-miR-324-3p hsa-miR-378a-3p hsa-miR-451a

microRNA set: exocytosis
